MP_POLYOVULAR_OVARIAN_FOLLICLE
Mus musculus, MSigDB 2026.2.Mm, Mammalian Phenotype Ontology

an ovarian follicle containing more than one oocyte (ovum)

Exact source: MP:0009433

Members (10):
Camk4, Dmrta1, Efna5, Foxc1, Fshr, Gas2, Irs2, Nfe2l2, Nr0b1, Pabpc1l
